GO term: tyrosinase activity
Species: Canis lupus familiaris
Database: Gene Ontology annotations
Description: Catalysis of the reaction: L-tyrosine + O2 = L-DOPAquinone + H2O. This reaction can use both monophenols (such as tyrosine) and catechols (o-diphenols) as substrates.
Identifier: GO:0004503
Synonyms: L-tyrosine monooxygenase activity; monophenol monooxygenase activity; monophenol oxygenase
Parent terms: is a oxidoreductase activity, acting on paired donors, with incorporation or reduction of molecular oxygen, another compound as one donor, and incorporation of one atom of oxygen
Aspect: molecular function
Evidence codes: IBA biological aspect of ancestor; IEA electronic annotation; ISS sequence or structural similarity

Genes annotated directly (2):
- TYR (tyrosinase): enables, IEA; IBA; ISS
- TYRP1 (tyrosinase related protein 1): enables, IBA
